Organism: Rattus norvegicus
Source: Gene Ontology annotations
Aspect: biological process
Evidence codes: ISO sequence orthology

Genes annotated directly (2):
- Cyp1a2 (cytochrome P450, family 1, subfamily a, polypeptide 2): involved in, ISO
- Cyp2d4 (cytochrome P450, family 2, subfamily d, polypeptide 4): involved in, ISO

Further genes annotated to more specific terms (4):
Ces2h Cyp3a2 Cyp3a9 Nnmt

GO term: alkaloid metabolic process
The chemical reactions and pathways involving alkaloids, nitrogen containing natural products which are not otherwise classified as peptides, nonprotein amino acids, amines, cyanogenic glycosides, glucosinolates, cofactors, phytohormones or primary metabolites (such as purine or pyrimidine bases).
Identifier: GO:0009820
Synonyms: alkaloid metabolism
Parent terms: is a metabolic process
Child terms with annotated genes: nicotinamide metabolic process (1); alkaloid catabolic process (4); isoquinoline alkaloid metabolic process (2)
